Disease: Aortic Aneurysm
Species: Homo sapiens
Database: DisGeNET, curated associations
UMLS: C0003486
Class: Disease or Syndrome

Associated genes (7):
- EFEMP2 (EGF-like fibulin extracellular matrix protein 2): score 0.62; GENOMICS_ENGLAND; 2 papers
- TGFBR2 (transforming growth factor beta receptor 2): score 0.43; CTD; 1 papers
- AGT (angiotensinogen): score 0.40; CTD; 1 papers
- MMP9 (matrix metallopeptidase 9): score 0.40; CTD; 1 papers
- LOX (lysyl oxidase): score 0.33; GENOMICS_ENGLAND; 1 papers
- SMAD3 (SMAD family member 3): score 0.32; CTD; 1 papers
- SKI (SKI proto-oncogene): score 0.31; CTD; 1 papers
